Organism: Danio rerio
Source: Alliance of Genome Resources disease annotations
Evidence codes: IEA electronic annotation

Associated genes (1):
- acvr2ba (activin A receptor type 2Ba): implicated via orthology, IEA based on ACVR2B (Hsa)

Disease: visceral heterotaxy 4
A visceral heterotaxy that is has material basis in heterozygous mutation in the ACVR2B gene on chromosome 3p22.
Identifier: DOID:0051019
Synonyms: HTX4; Visceral Heterotaxy 4, Autosomal
Parent terms: is a visceral heterotaxy
